HESPERETIN
Homo sapiens, Probes & Drugs

Targets (35):
- CYP2C19 (cytochrome P450 family 2 subfamily C member 19): biochemical pActivity 5.3
- HSD17B10 (hydroxysteroid 17-beta dehydrogenase 10): biochemical pActivity 4.85
- PTGS2 (prostaglandin-endoperoxide synthase 2): biochemical pActivity 5.09
- GSK3B (glycogen synthase kinase 3 beta): biochemical pActivity 4.57
- KDM1A (lysine demethylase 1A): biochemical pActivity 4.1
- CYP3A4 (cytochrome P450 family 3 subfamily A member 4): biochemical pActivity 5.0
- ATM (ATM serine/threonine kinase): biochemical pActivity 4.4
- CYP1B1 (cytochrome P450 family 1 subfamily B member 1): biochemical pActivity 6.29
- XDH (xanthine dehydrogenase): biochemical pActivity 6.08
- DPP4 (dipeptidyl peptidase 4): biochemical pActivity 6.55
- REP: biochemical pActivity 4.42; cellular pActivity 5.08
- PDE4D (phosphodiesterase 4D): biochemical pActivity 4.52
- CYP1A2 (cytochrome P450 family 1 subfamily A member 2): biochemical pActivity 4.98
- TSHR (thyroid stimulating hormone receptor): biochemical pActivity 5.6
- AMPC: biochemical pActivity 5.25
- CYP2D6 (cytochrome P450 family 2 subfamily D member 6 (gene/pseudogene)): biochemical pActivity 5.0
- PDE3A (phosphodiesterase 3A): biochemical pActivity 4.68
- SOAT1 (sterol O-acyltransferase 1): inhibitor
- CYP1A1 (cytochrome P450 family 1 subfamily A member 1): biochemical pActivity 5.55
- HDAC6 (histone deacetylase 6): biochemical pActivity 6.0
- CYP2C9 (cytochrome P450 family 2 subfamily C member 9): biochemical pActivity 5.0
- MTTP (microsomal triglyceride transfer protein): antagonist
- DGAT1 (diacylglycerol O-acyltransferase 1): inhibitor
- CYP19A1 (cytochrome P450 family 19 subfamily A member 1): cellular pActivity 5.4
- RORC (RAR related orphan receptor C): biochemical pActivity 5.2
- SOAT2 (sterol O-acyltransferase 2): inhibitor
- PTGS1 (prostaglandin-endoperoxide synthase 1): biochemical pActivity 4.51
- RAB9A (RAB9A, member RAS oncogene family): biochemical pActivity 5.2
- HIF1A (hypoxia inducible factor 1 subunit alpha): biochemical pActivity 5.3
- ALDH1A1 (aldehyde dehydrogenase 1 family member A1): biochemical pActivity 4.9
- MAPK1 (mitogen-activated protein kinase 1): biochemical pActivity 5.4
- NPC1 (NPC intracellular cholesterol transporter 1): biochemical pActivity 5.25
- CA4 (carbonic anhydrase 4): biochemical pActivity 6.99
- CA12 (carbonic anhydrase 12): biochemical pActivity 6.34
- CA7 (carbonic anhydrase 7): biochemical pActivity 8.48
